establishment of epithelial cell polarity
Rattus norvegicus, Gene Ontology annotations

The specification and formation of anisotropic intracellular organization of an epithelial cell.

Identifier: GO:0090162
Parent terms: is a establishment of cell polarity
Child terms with annotated genes: establishment of epithelial cell apical/basal polarity (18); asymmetric Golgi ribbon formation (2)
Aspect: biological process
Evidence codes: IBA biological aspect of ancestor; IEA electronic annotation; IMP mutant phenotype; ISO sequence orthology; ISS sequence or structural similarity

Genes annotated directly (8):
- AABR07028615.1: involved in, IEA
- Cyth1 (cytohesin 1): acts upstream of or within, ISO | involved in, ISS
- Fbf1 (Fas binding factor 1): involved in, IEA; ISO
- Fermt1 (FERM domain containing kindlin 1): involved in, IEA; ISO
- Frmd4a (FERM domain containing 4A): acts upstream of or within, ISO | involved in, IEA
- Frmd4b (FERM domain containing 4B): acts upstream of or within, ISO | involved in, IEA
- Pard3 (par-3 family cell polarity regulator): involved in, IMP PMID:18082612; IMP PMID:18550519
- Sipa1l3 (signal-induced proliferation-associated 1 like 3): involved in, ISS; IBA; IEA; ISO

Genes annotated directly: acts upstream of or within, ISO (6):
Arf6, Ccdc57, Cyth3, Hes1, Hes5, Hey1

Further genes annotated to more specific terms (20):
- Camsap3 (calmodulin regulated spectrin-associated protein family, member 3)
- Cdc42 (cell division cycle 42)
- Fat1 (FAT atypical cadherin 1)
- Foxf1 (forkhead box F1)
- Golph3 (golgi phosphoprotein 3)
- Ift20 (intraflagellar transport 20)
- Lama1 (laminin subunit alpha 1)
- Msn (moesin)
- Myo18a (myosin XVIIIa)
- Myo9a (myosin IXA)
- Nherf1 (NHERF family PDZ scaffold protein 1)
- Ophn1 (oligophrenin 1)
- Ptk7 (protein tyrosine kinase 7)
- Rhoa (ras homolog family member A)
- Sh3bp1 (SH3-domain binding protein 1)
- Spag6l (sperm associated antigen 6-like)
- Syne4 (spectrin repeat containing nuclear envelope family member 4)
- Tcf15 (transcription factor 15)
- Ttc8 (tetratricopeptide repeat domain 8)
- Wnt5a (Wnt family member 5A)
